necroptotic process
Homo sapiens, miEAA, miRPathDB GO Biological process mature

microRNAs (5):
- hsa-miR-146a-5p
- hsa-miR-17-5p
- hsa-miR-21-5p
- hsa-miR-34a-5p
- hsa-miR-362-5p
